Cdc73/Paf1 complex (GO:0016593)
Drosophila melanogaster, FlyEnrichr library GO Cellular Component 2018

Set type: genes annotated to a Gene Ontology cellular component

Genes (9):
tplus3b, atms, CG6220, Ctr9, Rtf1, CG12674, hyx, CG9899, tplus3a
